Gene list: ZSCAN1
Species: Homo sapiens
Database: Enrichr library BioPlex 2017
Set type: proteins that physically interact with the named protein or belong to its complex
Resource: http://bioplex.hms.harvard.edu/

Genes (10):
ZNF496, ZSCAN25, MZF1, ZNF174, PGBD1, ZNF213, GOLGA3, ZNF24, ZSCAN18, PRMT8
